Relations of Homo sapiens PTBP2 in curated interaction databases, through Pathway Commons

PTBP2 interacts with ATF1 (BioGRID) [PMID 12581738]; ATG16L1 (BioGRID) [PMID 30196744]; BMI1 (IntAct/BioGRID) [PMID 34316702]; BRD7 (BioGRID) [PMID 30940648]; C9orf78 (BioGRID) [PMID 35241646]; CALCOCO2 (IntAct/BioGRID/HPRD) [PMID 16189514]; CCDC106 (IntAct) [PMID 31515488]; CDC5L (IntAct/BioGRID) [PMID 20467437]; CELF1 (BioGRID) [PMID 29395067]; DDA1 (BioGRID) [PMID 37689310]; DEPTOR (BioGRID) [PMID 35831314]; EIF5A2 (IntAct/BioGRID) [PMID 21988832]; ELAVL1 (IntAct/BioGRID) [PMID 19322201, 22365833, 29395067]; EP300 (BioGRID) [PMID 33742100]; FHIP1B (IntAct) [PMID 34882091]; FUS (IntAct/BioGRID) [PMID 12581738, 32814053]; G3BP1 (IntAct) [PMID 34901782]; GOLGA2 (IntAct/BioGRID) [PMID 21516116]; GSK3A (BioGRID) [PMID 35831314]; H3C1 (BioGRID) [PMID 36089195]; H3C10 (BioGRID) [PMID 36089195]; H3C11 (BioGRID) [PMID 36089195]; H3C12 (BioGRID) [PMID 36089195]; H3C2 (BioGRID) [PMID 36089195]; H3C3 (BioGRID) [PMID 36089195].
PTBP2 interacts with H3C4 (BioGRID) [PMID 36089195]; H3C6 (BioGRID) [PMID 36089195]; H3C7 (BioGRID) [PMID 36089195]; H3C8 (BioGRID) [PMID 36089195]; HNRNPA1 (BioGRID) [PMID 34079125]; HNRNPAB (IntAct/BioGRID) [PMID 22365833]; HNRNPC (IntAct/BioGRID) [PMID 22365833]; HNRNPD (IntAct/BioGRID) [PMID 22365833]; HNRNPL (BioGRID) [PMID 28611215]; IGF2BP1 (IntAct) [PMID 19029303]; ISY1 (BioGRID) [PMID 34133714]; JUN (IntAct) [PMID 25609649]; KHDRBS1 (IntAct/BioGRID) [PMID 22365833]; KHDRBS3 (IntAct/BioGRID) [PMID 22365833]; KHSRP (BioGRID) [PMID 11003644]; KIF20A (BioGRID) [PMID 31586073]; LINC00624 (BioGRID) [PMID 36252997]; MACROD1 (BioGRID) [PMID 35831314]; MAGOH (BioGRID) [PMID 34133714]; MAPT (IntAct) [PMID 35063084]; MATR3 (IntAct/BioGRID) [PMID 21516116, 22365833, 32296183]; OGT (BioGRID) [PMID 32994395]; PCBP2 (BioGRID) [PMID 34133714]; PCBP3 (IntAct/BioGRID) [PMID 16713569]; PHB1 (BioGRID) [PMID 27025967].
PTBP2 interacts with PNP (BioGRID) [PMID 35831314]; PRDX4 (BioGRID) [PMID 34133714]; PRKN (BioGRID) [PMID 35256949]; PTBP1 (IntAct/BioGRID) [PMID 31515488, 34133714]; PTBP3 (IntAct) [PMID 22575643]; PUF60 (IntAct/BioGRID) [PMID 22365833]; QKI (IntAct/BioGRID/HPRD) [PMID 16713569, 22365833]; RBM10 (IntAct/BioGRID/HPRD) [PMID 16189514, 22365833, 26871637, 34133714]; RBM4 (IntAct/BioGRID) [PMID 22365833]; RBPMS2 (IntAct/BioGRID) [PMID 32296183]; RRP1B (IntAct) [PMID 20926688]; SNRNP40 (BioGRID) [PMID 37689310]; SNRPA (IntAct/BioGRID) [PMID 22365833, 32296183, 34133714]; SOX2 (BioGRID) [PMID 34732716]; SPRED1 (IntAct) [PMID 32814053]; SRPK2 (BioGRID) [PMID 34133714]; STAT1 (IntAct) [PMID 26966684]; STIP1 (BioGRID) [PMID 33239621]; TAF1 (BIND) [PMID 12808131]; TNIP2 (IntAct/BioGRID) [PMID 30561431]; TOM1 (IntAct/BioGRID) [PMID 21988832]; TOMM70 (IntAct) [PMID 32353859, 32511329, 33060197]; TRAF2 (IntAct/BioGRID) [PMID 30561431]; UBE2E2 (BioGRID) [PMID 22939629]; ZNRD2 (HPRD) [PMID 16713569].
PTBP2 is in a complex with HNRNPF (CORUM) [PMID 11003644]; HNRNPH1 (CORUM) [PMID 11003644]; KHSRP (CORUM) [PMID 11003644]; PTBP1 (CORUM) [PMID 11003644].